pre-mRNA branch point binding
Macaca mulatta, Gene Ontology annotations

Binding to a pre-mRNA branch point sequence, located upstream of the 3' splice site.

Identifier: GO:0045131
Parent terms: is a pre-mRNA binding
Aspect: molecular function
Evidence codes: IEA electronic annotation

Genes annotated directly (1):
- SF1 (splicing factor 1): enables, IEA
